microRNA set: AUCUGGC
Species: Homo sapiens
Database: miEAA, miRBase Seed family mature

microRNAs (1):
- hsa-miR-3126-3p
